Organism: Homo sapiens
Source: DISEASES (Jensen lab), experiments channel; confidence from 1 to 5

Genes annotated directly (3):
- FAM185A (family with sequence similarity 185 member A): confidence 1, TIGA
- FBXL13 (F-box and leucine rich repeat protein 13): confidence 1, TIGA
- LRRC17 (leucine rich repeat containing 17): confidence 1, TIGA

Further genes annotated to more specific terms (1):
- GALNT13 (polypeptide N-acetylgalactosaminyltransferase 13)

Term: psychotic disorder
A cognitive disorder that involves abnormal thinking and perceptions resulting in a disconnection with reality.
Identifier: DOID:2468
Synonyms: brief reactive psychoses; brief reactive psychosis; psychoses; psychosis; psychotic disorders
Parent terms: is a cognitive disorder; is a Schizophrenia Spectrum and Other Psychotic Disorders
Child terms with annotated genes: schizoaffective disorder (1)
